myoblast differentiation
Homo sapiens, Harmonizome dataset GO Biological Process Annotations 2025

The process in which a relatively unspecialized cell acquires specialized features of a myoblast. A myoblast is a mononucleate cell type that, by fusion with other myoblasts, gives rise to the myotubes that eventually develop into striated muscle fibers. (Gene Ontology, GO_0045445)

Link: http://amigo.geneontology.org/amigo/term/GO:0045445
Set type: biological process
Association: gene-biological process associations from curated gene annotations
Measurement: association by literature curation

Genes (22):
- SOX15 (SRY-box transcription factor 15)
- PLEKHM3 (pleckstrin homology domain containing M3)
- XIRP1 (xin actin binding repeat containing 1)
- MYOCD (myocardin)
- NOTCH1 (notch receptor 1)
- EPAS1 (endothelial PAS domain protein 1)
- JAG1 (jagged canonical Notch ligand 1)
- TBXT (T-box transcription factor T)
- RB1 (RB transcriptional corepressor 1)
- RBPJ (recombination signal binding protein for immunoglobulin kappa J region)
- TCF7L2 (transcription factor 7 like 2)
- DDX5 (DEAD-box helicase 5)
- NRG1 (neuregulin 1)
- SDC1 (syndecan 1)
- HINFP (histone H4 transcription factor)
- IGF1 (insulin like growth factor 1)
- SRF (serum response factor)
- MBNL1 (muscleblind like splicing regulator 1)
- MAPK12 (mitogen-activated protein kinase 12)
- ITGB1 (integrin subunit beta 1)
- REST (RE1 silencing transcription factor)
- DDX17 (DEAD-box helicase 17)
